Organism: Homo sapiens
Source: Harmonizome dataset HPO Gene-Disease Associations
Set type: phenotype
Association: gene-phenotype associations by mapping disease genes to disease phenotypes
Measurement: association by data aggregation

Genes (31):
NOG, PHF6, COL2A1, HOXD13, GDF5, IHH, FGFR3, FGF10, PCNT, MIR17HG, TRPV4, HOXA13, H19, RBBP8, RUNX2, GJA1, WNT5A, LMNA, MEGF8, COL10A1, GATA1, PTDSS1, EIF2AK3, FIG4, BMP4,
FGFR2, SLC26A2, ROR2, KMT2A, FGFR1, RAB23

Gene list: aplasia/hypoplasia of the middle phalanges of the hand
Link: http://compbio.charite.de/hpoweb/showterm?id=HP:0009843
